Organism: Homo sapiens
Source: miEAA, miRWalk GO mature

microRNAs (22):
- hsa-let-7b-5p
- hsa-miR-100-5p
- hsa-miR-1229-3p
- hsa-miR-125b-5p
- hsa-miR-17-5p
- hsa-miR-183-5p
- hsa-miR-185-5p
- hsa-miR-186-5p
- hsa-miR-192-5p
- hsa-miR-193b-3p
- hsa-miR-215-5p
- hsa-miR-24-3p
- hsa-miR-25-3p
- hsa-miR-26b-5p
- hsa-miR-30e-5p
- hsa-miR-324-3p
- hsa-miR-331-3p
- hsa-miR-34a-5p
- hsa-miR-375-3p
- hsa-miR-484
- hsa-miR-935
- hsa-miR-99a-5p

microRNA set: GO0004523 ribonuclease h activity
